GO term: NADP+ nucleosidase activity
Species: Rattus norvegicus
Database: Gene Ontology annotations
Description: Catalysis of the reaction: NADP+ + H2O = ADP-D-ribose 2'-phosphate + nicotinamide + H+.
Identifier: GO:0050135
Synonyms: NADP nucleosidase activity; NADP(+) nucleosidase activity
Parent terms: is a hydrolase activity, hydrolyzing N-glycosyl compounds
Aspect: molecular function
Evidence codes: ISO sequence orthology; ISS sequence or structural similarity

Genes annotated directly (1):
- Sarm1 (sterile alpha and TIR motif containing 1): enables, ISS; ISO
